Organism: Homo sapiens
Source: Enrichr library Enrichr Users Contributed Lists 2020
Set type: gene lists contributed by users
Resource: https://maayanlab.cloud/Enrichr

Genes (788):
SERINC5 WIPI1 GAPT CLEC7A HSBP1 C4A CTSH SLC41A1 BAZ2A LRRK1 UCP2 ABHD11 GRINA RNF43 DRC7 PGD FAM117A LAMP2 PTPRE RPS6KA2 STARD3 SMUG1 PLCB3 FOXP1 MPP1
BTBD7 CEACAM1 MBTPS1 DCAKD PRSS16 TWF1 TM9SF2 EDNRA VAMP1 SNX13 PIK3R6 GRN B4GALT4 ARHGAP45 SLC46A1 CRAT MICU1 VPS51 IFNGR1 CKAP4 PLEKHH2 CDS1 RNF6 GPR108 IRAK1
TMC7 RARG FRRS1 PARP8 SLC26A6 ASH1L POC1B-GALNT4 YTHDF3 GNG12 TNFRSF21 CDK2AP2 RRAGA TMPPE GLYR1 UBL4A DNAJC3 IFT57 BMPR2 WDR13 MEF2C IFNAR2 NT5DC2 NR3C1 TCN2 PAPSS2
NISCH RTN1 MYO7A FKBP2 EGLN3 ERGIC3 PLAC8 KAT2B ANKRD11 ACTR1B NCF1 LRG1 NRROS MFSD12 PLA2G4A ACSL1 GPR146 MAN2B1 FKBP11 CX3CR1 TMEM50B VAV2 ABCB9 PGRMC1 SOWAHC
MTMR14 B3GALT4 UBE3C MINDY3 FAR2 NINJ1 COMT CSF3R FAM8A1 PSG7 GUCA1A QTRT1 CTSG KCNK6 ADGRE2 ATP6V1E1 MAN1A2 RHOU MINDY2 RNF149 NCLN SNX30 SCARF1 AKAP12 PLD3
DIO2 SERPINF1 RRBP1 FURIN INPP5A DYNC1H1 MXI1 FBXO3 ANO10 B4GAT1 PDK2 ST8SIA4 TNFRSF1A FKTN CHURC1-FNTB TXNDC5 CD63 PYCR1 CTSZ HAGH SCARB2 HS3ST3B1 APC ELOA SP140
DNAJB14 EDEM1 GNAQ TLR2 KDM5C TMEM119 KRT18 HSPA12A PITPNM1 MYB CGGBP1 ZSCAN29 TMEM176A FNIP1 NT5E CPD FAM78B ITM2B TIFAB PTPRO CEACAM6 CRK AZIN2 HSDL2 FNTB
CSF2RA SLC27A1 VAMP3 BOD1 MOCS1 STK16 VPS37C NFIC COPG1 GPR160 ALAS1 SLC35F6 PMAIP1 ACP5 AFAP1L1 LRP8 GLT8D1 SELL NBR1 TMEM59 PLA2G6 ABCC4 CFAP43 TOM1 SH2B1
CERS6 SRPK3 IFNAR1 SLC29A3 HSPA5 NXT2 BAZ1A SNX18 P4HB FXYD5 GATC GBP1 HCK ABCD2 SPNS1 NRG4 TMX4 PCNX3 ROGDI MAN2B2 PDIA5 ATG9A LTBR ARHGAP35 NCF1B
TIPARP SCAMP5 S1PR2 IFNGR2 FN1 ALDH6A1 ATP8B4 CASP4 BSG MOB4 SYNRG PNPLA2 MOGAT2 HYOU1 MARK3 DMKN ALDH1B1 HECTD1 CD34 TSPOAP1 MTMR2 NECAP1 SLCO4A1 PCGF3 TRIM25
ISG15 ATP6AP1 GNA15 ADAM15 TNFAIP1 PSG8 MAP3K6 ACBD5 LAIR1 SETD7 PAQR7 LIMA1 PCYT1A CYB5B SPG11 B3GNT8 SLPI UNC93B1 DTX3L PSG3 IRF1 HDLBP PTGIR HMGA1 F13A1
CREG1 SH2B3 ATPAF1 CD200R1L PPP4R1 HPR REV1 CORO2A CEACAM5 RNF111 MPO CTSV CEBPD THBD CTSD MILR1 SLC12A9 PHYKPL CCDC186 RRAS STAM2 NDRG2 TNKS MMP28 ZDHHC9
TXNDC16 RAB44 MGAT4B ADAM10 GCNT1 ARRDC4 PKN2 DMXL2 PSTPIP2 NUCB2 MAPRE2 CRTAP CD300A FYCO1 GALC SP140L GAS7 PLPPR3 TMED3 PSG9 PARP10 CHPT1 ITGB5 MAP1LC3A PRTN3
NFKB2 GFI1 PTPRU SNX32 SUCO TBC1D2 NCF4 SMOX FAHD1 TMED1 NECTIN2 STAU1 PAK4 ITGA5 PADI4 TBC1D8 CASP5 ERG BTG1 SLC8B1 PRDM2 IPO7 PRDX5 LRP4 SLC22A4
MX1 NCF1C WDFY1 MSRB1 STX12 CSF1R CDK16 SIK2 DOCK9 MLXIP TMEM63B LAMP1 MRFAP1 SMAD5 PSMB10 PIK3R5 IL17RB PTPN7 GRIA3 IDH1 ZBTB18 RAPGEF3 FAIM2 PCM1 TRIB1
SKIDA1 LMTK1 FITM2 TMEM176B MCF2L MYO5A LRPAP1 NRP1 MGAM AUP1 CMPK2 LY6E ZFYVE27 TNFAIP2 ANKRD28 PENK RASA4 LAIR2 MAP4K3 EVI5 ZNFX1 IL10RB LMO1 KDELR2 GPR84
TXNDC15 RAB3D PHKA2 DOK3 MLLT1 NCOA4 COPZ2 NBEAL2 FEZ2 COPS7A PLPP5 ARNT CD300LB SUSD1 SP100 CD93 CCDC57 EMILIN1 PSG6 ADGRE5 PPP1R21 SEC31B FGL2 TAPBPL SLC44A2
NPC2 MAP3K11 COL5A3 SLFN5 TMEM65 DYNC2LI1 AGRN HELZ2 RNF114 LMAN1 MXD4 SKIL RASGRP2 TMEM38B DAGLB LGALS8 CELSR3 BIN2 TRPM4 AGL IL12A ITPKB GPC1 TDRD7 OLR1
SPACDR TMEM87B MOSPD1 HTRA2 EDEM2 DCTD SELP PNPLA7 GPX3 INPP5J DHX58 ADGRG3 UNC119B SPATS2 CTNNB1 FARP1 FAM114A1 SLC38A10 C4B SLC31A2 ASPH FBP1 HABP4 DGCR2 VAMP2
STXBP3 MX2 IER5L SURF4 ALCAM CLTA CBX7 HRAS TMEM63A UFSP2 IFIH1 TYROBP SMURF2 ACER3 TBC1D2B B4GALNT1 PSG4 KCTD3 TSPAN3 CDC42EP4 CFL2 IL6ST AGPAT5 LHFPL2 FNDC3A
POFUT2 RAB12 NUCB1 CD151 GAS2L3 ELF2 HPSE ITPK1 CHST12 STOX2 GDA CD177 PGLYRP1 CST3 SCARB1 CTSF AFAP1 MTUS1 JMJD6 LAMTOR4 HIF1A VPS9D1 GAB1 SELENON SERINC1
TAOK1 GSTM1 CASK TRIM11 SH3GL1 RGL2 C1RL MECOM ADO ARF4 SQOR HGS TMEM147 GNA11 TOR3A RAB27A LARS2 DDOST INSIG2 ZBTB41 ERLIN1 LDHB IL15RA IL21R CUL4A
GNS RSRP1 HIP1 NCK2 MOK AKT1S1 CD47 ETV6 RAB1A PI16 PNKP MOSPD3 RAB3A CALR THEMIS2 PLXNB2 GBP2 PRKAB2 CTSB WDR45B IPO4 ADAMTSL4 TESK2 TOR1AIP2 OAS2
FCGR2C NFKB1 PSG1 OGFR EYA1 OXA1L CLK4 WASL SLC48A1 DCLRE1C CTSL FBXO30 OLFM1 HSPA2 ZDHHC12 RCN1 HACD2 RXRA BAZ2B PHYH NAMPT APP CD200R1 CHMP3 RASA4B
CNPY3 GUCA1ANB-GUCA1A VSIR USP19 CERS5 TLCD1 ADAR SAMTOR H6PD TCIRG1 ERLIN2 IRF9 VPS54 GSN APH1B PSTPIP1 IGF2BP3 VEGFA ZBTB7B OS9 ALG14 TCTN1 TMEM184B SMPD2 ANKRD49
IL18BP TNS4 PGS1 TBC1D9B SYNE1 FCGR2A GALNT4 CAMK1 PPP1R37 ATP11A TOGARAM1 LMO2 GBP5 GADD45B TET2 DCUN1D4 GBP3 MESD LCOR CHD7 SHISA2 SELENOM NAXE C1GALT1C1 PECAM1
TRAFD1 DNMT3L DPP7 MRFAP1L1 MYO1C ATP6V0D1 KDELR1 DGKG DRAM1 LRRFIP1 HOXA7 ECM1 BRPF1 TSEN34 REEP3 SPI1 LDLRAD3 TMTC3 RAB2A PDLIM4 RBSN SYVN1 ITGA1 GM2A LYST
CPPED1 SLC31A1 SLC25A22 SLC20A2 TOM1L2 MGAT5 DGAT2 DAP PXYLP1 SGMS2 GSTM5 HEXB KLC4 SUN1 KBTBD7 STRN4 SLC4A8 PYGL HBS1L BATF2 PLOD3 RNF185 P3H1 SORT1 LY6K
RHOQ PLIN2 CUX2 CD27 GORASP2 PTPN6 ITGA6 IFT172 BOD1L2 LAMC1 PLD4 MAPKAPK2 NID2 MED6 KLF10 GLIPR1 BHLHA15 COG4 HOXA9 LATS1 ASAH1 FAM20C SYNGR1 ABCA13 ACADVL
HP ZFPL1 DNPEP ATP2B1 KLF11 BAG3 P2RX4 CEACAM7 DSTN PTGS1 LAPTM4A IFI35 RFX5 CERCAM HDAC5 MED13L KLC2 TSHR CLDN12 FCGR2B ATRN STAT2 SFXN2 RND1 TGFBR1
NAB1 RAB23 WFS1 RAPH1 GSR NAXD DHRS7B RNF103-CHMP3 CYB5R3 CRACR2B CHMP2A NSF CHST13 F10 SLC2A6 S1PR3 CHST14 IGSF6 PAM C4B_2 SCOC ADAM9 IFFO1 DAG1 ESRRA
MAN1C1 SESN1 PGM2 GDE1 ANXA5 TSPAN17 TCP11L2 PLOD1 KIFC3 NEU1 LPCAT3 ITGAV FANCA

Gene list: p<0.05 for GMP HOM vWT new data
